Organism: Homo sapiens
Source: Probes & Drugs

Targets (25):
- AKT1 (AKT serine/threonine kinase 1): inhibitor; biochemical pActivity 8.86
- PRKCA (protein kinase C alpha): biochemical pActivity 7.03
- PRKACB (protein kinase cAMP-activated catalytic subunit beta): inhibitor; biochemical pActivity 9.52
- PRKD3 (protein kinase D3): biochemical pActivity 7.03
- RPS6KA1 (ribosomal protein S6 kinase A1): inhibitor; biochemical pActivity 6.88
- AKT3 (AKT serine/threonine kinase 3): inhibitor; biochemical pActivity 8.77
- PRKCQ (protein kinase C theta): biochemical pActivity 7.03
- PRKAR1B (protein kinase cAMP-dependent type I regulatory subunit beta): inhibitor; biochemical pActivity 9.52
- PRKCZ (protein kinase C zeta): biochemical pActivity 7.03
- PRKCG (protein kinase C gamma): biochemical pActivity 7.03
- SGK1 (serum/glucocorticoid regulated kinase 1): biochemical pActivity 6.84
- PRKCH (protein kinase C eta): biochemical pActivity 7.03
- PRKCD (protein kinase C delta): biochemical pActivity 7.03
- ROCK1 (Rho associated coiled-coil containing protein kinase 1): inhibitor; biochemical pActivity 7.19
- PRKCB (protein kinase C beta): biochemical pActivity 7.03
- PRKCI (protein kinase C iota): biochemical pActivity 7.03
- PRKD1 (protein kinase D1): biochemical pActivity 7.03
- PRKAR2A (protein kinase cAMP-dependent type II regulatory subunit alpha): inhibitor; biochemical pActivity 9.52
- PRKAR2B (protein kinase cAMP-dependent type II regulatory subunit beta): inhibitor; biochemical pActivity 9.52
- PRKACA (protein kinase cAMP-activated catalytic subunit alpha): inhibitor; biochemical pActivity 9.52
- PRKAR1A (protein kinase cAMP-dependent type I regulatory subunit alpha): inhibitor; biochemical pActivity 9.52
- RPS6KB1 (ribosomal protein S6 kinase B1): inhibitor; biochemical pActivity 8.05
- AKT2 (AKT serine/threonine kinase 2): inhibitor; biochemical pActivity 8.92; cellular pActivity 9.7
- PRKCE (protein kinase C epsilon): biochemical pActivity 7.03
- PRKACG (protein kinase cAMP-activated catalytic subunit gamma): inhibitor; biochemical pActivity 9.52

Compound: AKT-IN-3
